microRNA set: Tns4
Species: Mus musculus
Database: miEAA, miRTarBase mature

microRNAs (35):
- mmu-miR-466m-5p
- mmu-miR-294-3p
- mmu-miR-291a-3p
- mmu-miR-3087-3p
- mmu-miR-1981-5p
- mmu-miR-302a-3p
- mmu-miR-3085-3p
- mmu-miR-466k
- mmu-miR-466l-5p
- mmu-miR-3470b
- mmu-miR-466j
- mmu-miR-210-3p
- mmu-miR-466i-5p
- mmu-miR-696
- mmu-miR-466q
- mmu-miR-466n-5p
- mmu-miR-3064-5p
- mmu-miR-669m-5p
- mmu-miR-28b
- mmu-miR-28c
- mmu-miR-5130
- mmu-miR-3110-5p
- mmu-miR-5125
- mmu-miR-5127
- mmu-miR-149-5p
- mmu-miR-466d-5p
- mmu-miR-105
- mmu-miR-150-5p
- mmu-miR-466h-5p
- mmu-miR-1971
- mmu-miR-302b-3p
- mmu-miR-295-3p
- mmu-miR-3057-5p
- mmu-miR-302d-3p
- mmu-miR-1896
